# recycling endosome

Organism: Homo sapiens
Source: Gene Ontology annotations
Aspect: cellular component
Evidence codes: EXP inferred from experiment; IBA biological aspect of ancestor; IC inferred by curator; IDA direct assay; IEA electronic annotation; IMP mutant phenotype; ISS sequence or structural similarity; NAS non-traceable author statement; TAS traceable author statement

An organelle consisting of a network of tubules that functions in targeting molecules, such as receptors transporters and lipids, to the plasma membrane.

Genes annotated directly (90):
- ABCG1 (ATP binding cassette subfamily G member 1): located in, IEA; ISS PMID:16556852
- ACKR2 (atypical chemokine receptor 2): located in, EXP PMID:18201974; IEA
- ACKR3 (atypical chemokine receptor 3): located in, EXP PMID:22457824; IEA
- AP1G1 (adaptor related protein complex 1 subunit gamma 1): located in, IDA PMID:19841138
- ARFGEF2 (ARF guanine nucleotide exchange factor 2): located in, IDA PMID:15385626
- ATG9A (autophagy related 9A): located in, IDA PMID:22456507
- ATP11A (ATPase phospholipid transporting 11A): is active in, IBA | located in, IDA PMID:21914794; IEA
- ATP11B (ATPase phospholipid transporting 11B (putative)): is active in, IBA | located in, IDA PMID:21914794
- ATP11C (ATPase phospholipid transporting 11C (ATP11C blood group)): is active in, IBA | located in, IEA
- ATP9A (ATPase phospholipid transporting 9A): located in, IDA PMID:21914794
- AVL9 (AVL9 cell migration associated): located in, IDA PMID:22595670; IEA
- BACE1 (beta-secretase 1): located in, IDA PMID:15886016; IDA PMID:27084579; IDA PMID:27302062; IEA
- CACFD1 (calcium channel flower domain containing 1): located in, EXP PMID:37348560; IEA
- CD22 (CD22 molecule): is active in, IBA | located in, IDA PMID:17562860
- CFTR (CF transmembrane conductance regulator): located in, IDA PMID:18570918
- CLCN4 (Cl-/H+ antiporter 4): located in, IDA PMID:28972156
- CLN3 (CLN3 lysosomal/endosomal transmembrane protein, battenin): located in, IDA PMID:15240864; IEA
- COMMD1 (copper metabolism domain containing 1): located in, IDA PMID:21741370; IEA
- DENND2B (DENN domain containing 2B): located in, EXP PMID:29030480; IEA
- DENND6A (DENN domain containing 6A): is active in, IBA | located in, IDA PMID:22595670; IEA
- DENND6B (DENN domain containing 6B): is active in, IBA | located in, IEA
- DNM2 (dynamin 2): located in, IDA PMID:32315611; IEA
- DYNC1I1 (dynein cytoplasmic 1 intermediate chain 1): located in, IDA (existence overlaps mitotic M phase) PMID:24561039
- ENTR1 (endosome associated trafficking regulator 1): is active in, IBA | located in, IDA PMID:23108400; IEA
- FER1L6 (fer-1 like family member 6): located in, IDA PMID:26707827; IEA
- GPER1 (G protein-coupled estrogen receptor 1): located in, IDA PMID:21540189; IEA
- GPR161 (G protein-coupled receptor 161): is active in, ISS; IBA
- GRIA1 (glutamate ionotropic receptor AMPA type subunit 1): located in, IDA PMID:20434989
- HFE (homeostatic iron regulator): located in, IDA PMID:15880641
- INPP5F (inositol polyphosphate-5-phosphatase F): located in, IDA PMID:25869669; IEA
- ITGB1 (integrin subunit beta 1): located in, EXP PMID:16256741; IEA
- ITSN1 (intersectin 1): located in, EXP PMID:29030480; IEA
- KCNK1 (potassium two pore domain channel subfamily K member 1): located in, EXP PMID:19959478; IEA
- LDLRAP1 (low density lipoprotein receptor adaptor protein 1): located in, IDA PMID:14528014
- LMTK2 (lemur tail kinase 2): located in, IDA PMID:18029400; IDA PMID:18429820
- LZTR1 (leucine zipper like post translational regulator 1): located in, EXP PMID:30442762; IEA
- MYO5A (myosin VA): colocalizes with, IDA PMID:24006491
- MYO5B (myosin VB): colocalizes with, IC PMID:21206382
- OPTN (optineurin): located in, EXP PMID:20085643; IEA
- OR2A4 (olfactory receptor family 2 subfamily A member 4): located in, IDA PMID:22888021
- PANK1 (pantothenate kinase 1): located in, EXP PMID:23152917; IEA
- PHETA1 (PH domain containing endocytic trafficking adaptor 1): is active in, IBA | located in, IDA PMID:21233288; IEA
- PHETA2 (PH domain containing endocytic trafficking adaptor 2): is active in, IBA | located in, IDA PMID:21233288; IEA
- PLA2G3 (phospholipase A2 group III): located in, IDA PMID:20393563; IEA
- RAB10 (RAB10, member RAS oncogene family): is active in, IBA | located in, IDA PMID:16641372; IEA
- RAB11A (RAB11A, member RAS oncogene family): located in, IDA (adjacent to spindle pole; adjacent to mitotic spindle; existence overlaps mitotic M phase) PMID:24561039; ISS; IEA
- RAB11B (RAB11B, member RAS oncogene family): is active in, IBA | located in, ISS; IEA
- RAB11FIP1 (RAB11 family interacting protein 1): located in, EXP PMID:15280022; IEA
- RAB11FIP3 (RAB11 family interacting protein 3): located in, IDA PMID:17394487
- RAB13 (RAB13, member RAS oncogene family): located in, IDA PMID:18779367
- RAB14 (RAB14, member RAS oncogene family): located in, IDA PMID:22595670; IEA
- RAB29 (RAB29, member RAS oncogene family): located in, IDA (part of T cell) PMID:26021297
- RAB4B (RAB4B, member RAS oncogene family): is active in, IBA | located in, IDA PMID:19590752
- RAN (RAN, member RAS oncogene family): located in, IDA (existence overlaps mitotic M phase) PMID:24561039
- RAP2A (RAP2A, member of RAS oncogene family): located in, IDA PMID:19061864; IDA (part of intestinal epithelial cell) PMID:22797597; IEA
- RELCH (RAB11 binding and LisH domain, coiled-coil and HEAT repeat containing): is active in, IBA | located in, IDA PMID:29514919; IEA
- REP15 (RAB15 effector protein): is active in, IBA | located in, IDA PMID:16195351
- SH3TC2 (SH3 domain and tetratricopeptide repeats 2): located in, IDA PMID:20028792; IEA
- SLC11A2 (solute carrier family 11 member 2): located in, IDA PMID:15880641; IDA PMID:18776082
- SLC1A1 (solute carrier family 1 member 1): is active in, IEA | located in, IDA PMID:27358480
- SLC30A10 (solute carrier family 30 member 10): located in, IDA PMID:26728129
- SLC9A6 (solute carrier family 9 member A6): is active in, IBA | located in, IMP PMID:35198730
- SLC9A9 (solute carrier family 9 member A9): is active in, IBA | located in, IDA PMID:15522866; IDA PMID:24065030
- SNF8 (SNF8 subunit of ESCRT-II): located in, IDA PMID:17714434
- SNX32 (sorting nexin 32): located in, IDA PMID:37158588; EXP PMID:39073202; IEA
- SORL1 (sortilin related receptor 1): located in, IMP PMID:22621900
- STX7 (syntaxin 7): located in, IDA PMID:18570918
- STX8 (syntaxin 8): located in, IDA PMID:18570918
- TBC1D14 (TBC1 domain family member 14): is active in, IBA | located in, IDA PMID:17562788; TAS
- TBC1D17 (TBC1 domain family member 17): located in, EXP PMID:22854040; TAS; IEA
- TF (transferrin): is active in, IBA | located in, IDA PMID:15880641; IEA
- TFRC (transferrin receptor): located in, IDA PMID:22456507; IDA (existence overlaps mitotic M phase) PMID:24561039; IEA
- TMEM230 (transmembrane protein 230): located in, IDA PMID:27270108; IEA
- TPP1 (tripeptidyl peptidase 1): located in, IDA PMID:17237713
- TUBA1A (tubulin alpha 1a): located in, IDA (existence overlaps mitotic M phase) PMID:24561039
- TUBG1 (tubulin gamma 1): located in, IDA (existence overlaps mitotic M phase) PMID:24561039
- TUBGCP4 (tubulin gamma complex component 4): located in, IDA (existence overlaps mitotic M phase) PMID:24561039
- ULK1 (unc-51 like autophagy activating kinase 1): located in, TAS
- USP6 (ubiquitin specific peptidase 6): located in, IDA PMID:15509780
- VAMP3 (vesicle associated membrane protein 3): located in, IDA PMID:19061864
- VAMP8 (vesicle associated membrane protein 8): located in, IDA PMID:18570918
- VIPAS39 (VPS33B interacting protein, apical-basolateral polarity regulator, spe-39 homolog): located in, IDA PMID:19109425; EXP PMID:22753090; IEA
- VPS16 (VPS16 core subunit of CORVET and HOPS complexes): located in, IDA PMID:19109425
- VPS33B (VPS33B late endosome and lysosome associated): located in, EXP PMID:22753090; IEA
- VPS50 (VPS50 subunit of EARP/GARPII complex): located in, IDA PMID:25799061; NAS PMID:25799061; IEA
- VPS51 (VPS51 subunit of GARP complex): located in, IDA PMID:25799061; NAS PMID:25799061; IEA
- VPS52 (VPS52 subunit of GARP complex): located in, IDA PMID:25799061; NAS PMID:25799061; IEA
- VPS53 (VPS53 subunit of GARP complex): located in, IDA PMID:25799061; NAS PMID:25799061; IEA
- VTI1B (vesicle transport through interaction with t-SNAREs 1B): located in, IDA PMID:18570918
- WASH3P (WASP family homolog 3, pseudogene): is active in, IBA | located in, IDA PMID:20175130; ISS

Genes annotated directly: is active in, IBA (10):
MELTF, RASSF9, RAB4A, FCHSD1, SLC9A7, FCHSD2, TBC1D12, WIPF3, LTF, RAB25

Genes annotated directly: is active in, IBA | located in, ISS (5):
WASH4P, WASH2P, RAB11FIP5, WASH6P, WASHC1

Genes annotated directly: located in, IEA (24):
- ADAMTS9 (ADAM metallopeptidase with thrombospondin type 1 motif 9)
- ACKR1 (atypical chemokine receptor 1 (Duffy blood group))
- RAB8A (RAB8A, member RAS oncogene family)
- ST8SIA2 (ST8 alpha-N-acetyl-neuraminide alpha-2,8-sialyltransferase 2)
- SLC31A1 (solute carrier family 31 member 1)
- EEA1 (early endosome antigen 1)
- AQP2 (aquaporin 2)
- GGA3 (golgi associated, gamma adaptin ear containing, ARF binding protein 3)
- SGK3 (serum/glucocorticoid regulated kinase family member 3)
- NTRK1 (neurotrophic receptor tyrosine kinase 1)
- FIG4 (FIG4 phosphoinositide 5-phosphatase)
- RABGEF1 (RAB guanine nucleotide exchange factor 1)
- RAB8B (RAB8B, member RAS oncogene family)
- RAP2B (RAP2B, member of RAS oncogene family)
- NISCH (nischarin)
- UNC13D (unc-13 homolog D)
- TNIK (TRAF2 and NCK interacting kinase)
- MCOLN2 (mucolipin TRP cation channel 2)
- RAP2C (RAP2C, member of RAS oncogene family)
- RNF11 (ring finger protein 11)
- RABEP1 (rabaptin, RAB GTPase binding effector protein 1)
- ARF6 (ARF GTPase 6)
- ACKR4 (atypical chemokine receptor 4)
- SLC31A2 (solute carrier family 31 member 2)

Genes annotated directly: located in, ISS; IEA (15):
AMOTL2 ANK2 ARHGAP44 C1orf210 LAMP5 MCTP1 MICALL2 MLC1 PLA2G5 RAB17 SLC9B2 STX6 SYT11 TMUB1 TNF

Genes annotated directly: located in, ISS (4):
ABCB11, APP, CLCN3, STX12

Shown not to apply (1):
- CLTCL1 (clathrin heavy chain like 1): located in, IDA PMID:20065094

Complexes and other annotated entities (1):
- EARP tethering complex: located in, NAS PMID:25799061

Further genes annotated to more specific terms (69):
GRIPAP1 SCAMP5 ATP13A3 RAB11FIP2 INPP4A ATP13A4 A0AAG2TVC3 SLC39A4 NEU3 TPCN1 HLA-E EHD1 SLC26A7 VPS26B SNX18 MICALL1 FZD7 SORCS2 HLA-H NDRG1 BAIAP3 PDLIM4 DYNC1LI1 HLA-G SLC9A5
SNX27 ZFYVE27 RAB12 SYT5 HLA-C NSG1 ENTREP1 HLA-B ACAP1 VPS13B WIPI1 ZDHHC2 HLA-A SCAMP4 MTMR4 RAC1 SCAMP2 EHD2 AKAP5 SLC36A2 B2M ATG9B CMTM6 PLEKHB2 HLA-F
SCAMP3 PACSIN2 AP3M1 STX11 CD274 RAB35 EHD4 BOK SLC9A3 EIPR1 ABHD17C ABHD17B RAB11FIP4 SCAMP1 ABHD17A EHD3 CLIP3 PDIA3 RFFL

Identifier: GO:0055037
Synonyms: endosomal recycling compartment
Parent terms: is a endosome
Child terms with annotated genes: recycling endosome lumen (1); recycling endosome membrane (114); peri-centrosomal recycling endosome (1); postsynaptic recycling endosome (11); EARP complex (5)
